Gene list: Interdigitating Dendritic Cell (id:346)
Species: Homo sapiens
Database: Enrichr library HuBMAP ASCT plus B augmented w RNAseq Coexpression
Set type: marker genes of a cell type
Resource: https://hubmapconsortium.github.io/ccf-asct-reporter/

Genes (102):
PIK3R6, LILRB1, ITGB2, FGR, HLA-DPA1, CYTH4, MPEG1, LILRB4, CD52, IRF8, SLAMF1, TNFRSF1B, GMFG, AOAH, ITGAX, BTK, HLA-DQB1, SASH3, NCF2, CCL3, NCF1C, ALOX5AP, FCER1G, CD40, FCGR3A,
HLA-DRA, ITGAM, CYTIP, LAPTM5, HLA-DRB1, PIK3R5, CD84, TAGAP, CIITA, SIGLEC7, CD74, LY86, EVI2B, ARHGAP30, HLA-DRB3, CD180, AIF1, IL10RA, MYO1F, THEMIS2, CYBB, HCLS1, WDFY4, NCKAP1L, CCR5,
NCF1, BCL2A1, JAML, NCF4, SNX20, NCF1B, FCGR2B, TYROBP, ARHGAP9, CD83, DOK2, CCR1, CCL3L3, FCGR2C, SPI1, TLR7, CCL4, PTPRC, TFEC, HLA-DPB1, PLEK, ITGAL, RNASE6, SLAMF7, GPR65,
MNDA, MS4A14, SAMSN1, CD48, BIN2, CSF2RB, LGALS9, TLR1, LSP1, PARVG, LCP2, HCK, CD53, TLR8, SIGLEC9, HLA-DMA, HAVCR2, CCL4L2, CD300A, GPR183, LILRB2, MYO1G, FGD2, CTSS, MS4A7,
HLA-DMB, CD86
